# Pituitary Female 40-49

Organism: Homo sapiens
Source: Enrichr library GTEx Tissues V8 2023
Set type: genes expressed above or below average in a tissue or tissue sample
Resource: https://gtexportal.org/home/

Up-regulated or higher (100):
- AHI1 (Abelson helper integration site 1)
- ALK (ALK receptor tyrosine kinase)
- ARFGAP1 (ARF GTPase activating protein 1)
- ARHGAP36 (Rho GTPase activating protein 36)
- ASIC4 (acid sensing ion channel subunit family member 4)
- BAIAP3 (BAI1 associated protein 3)
- C14orf39 (chromosome 14 open reading frame 39)
- C17orf107 (chromosome 17 open reading frame 107)
- C21orf58 (chromosome 21 open reading frame 58)
- C2CD4A (C2 calcium dependent domain containing 4A)
- C2orf15 (chromosome 2 open reading frame 15)
- CDKN2A (cyclin dependent kinase inhibitor 2A)
- CDRT4 (CMT1A duplicated region transcript 4)
- CELF3 (CUGBP Elav-like family member 3)
- CFAP47 (cilia and flagella associated protein 47)
- CFC1 (cryptic, EGF-CFC family member 1)
- CGA (glycoprotein hormones, alpha polypeptide)
- CHGB (chromogranin B)
- CHST8 (carbohydrate sulfotransferase 8)
- CLDN25 (claudin 25)
- CNGA3 (cyclic nucleotide gated channel subunit alpha 3)
- COL11A2 (collagen type XI alpha 2 chain)
- COL22A1 (collagen type XXII alpha 1 chain)
- COL9A2 (collagen type IX alpha 2 chain)
- CSH2 (chorionic somatomammotropin hormone 2)
- CSHL1 (chorionic somatomammotropin hormone like 1)
- CUL7 (cullin 7)
- DGKK (diacylglycerol kinase kappa)
- DRD2 (dopamine receptor D2)
- FAM163A (family with sequence similarity 163 member A)
- FBXO16 (F-box protein 16)
- FSHB (follicle stimulating hormone subunit beta)
- GALR1 (galanin receptor 1)
- GCK (glucokinase)
- GH1 (growth hormone 1)
- GH2 (growth hormone 2)
- GHRHR (growth hormone releasing hormone receptor)
- GHSR (growth hormone secretagogue receptor)
- GJB7 (gap junction protein beta 7)
- GNB3 (G protein subunit beta 3)
- GNRHR (gonadotropin releasing hormone receptor)
- GPR148 (G protein-coupled receptor 148)
- GPR50 (G protein-coupled receptor 50)
- HFM1 (helicase for meiosis 1)
- HLA-G (major histocompatibility complex, class I, G)
- HTATSF1 (HIV-1 Tat specific factor 1)
- IGSF1 (immunoglobulin superfamily member 1)
- INSM1 (INSM transcriptional repressor 1)
- IRS4 (insulin receptor substrate 4)
- KSR2 (kinase suppressor of ras 2)
- LHB (luteinizing hormone subunit beta)
- LHX3 (LIM homeobox 3)
- MDK (midkine)
- MYO15A (myosin XVA)
- NAALAD2 (N-acetylated alpha-linked acidic dipeptidase 2)
- NEUROD4 (neuronal differentiation 4)
- NNAT (neuronatin)
- OR13C2 (olfactory receptor family 13 subfamily C member 2)
- OR13C5 (olfactory receptor family 13 subfamily C member 5)
- OR13C9 (olfactory receptor family 13 subfamily C member 9)
- OTOS (otospiralin)
- PCDHB1 (protocadherin beta 1)
- PHF21B (PHD finger protein 21B)
- PLD3 (phospholipase D family member 3)
- POU1F1 (POU class 1 homeobox 1)
- PRL (prolactin)
- PRLHR (prolactin releasing hormone receptor)
- PROP1 (PROP paired-like homeobox 1)
- PTPRN (protein tyrosine phosphatase receptor type N)
- RAX2 (retina and anterior neural fold homeobox 2)
- REC8 (REC8 meiotic cohesin complex component)
- RIIAD1 (regulatory subunit of type II PKA R-subunit domain containing 1)
- RIMBP2 (RIMS binding protein 2)
- RNF224 (ring finger protein 224)
- RPH3AL (rabphilin 3A like (without C2 domains))
- SCG5 (secretogranin V)
- SIX6 (SIX homeobox 6)
- SYNGAP1 (synaptic Ras GTPase activating protein 1)
- TAC4 (tachykinin precursor 4)
- TBX19 (T-box transcription factor 19)
- TCP11X1 (t-complex 11 family, X-linked 1)
- TCP11X2 (t-complex 11 family, X-linked 2)
- TGFBR3L (transforming growth factor beta receptor 3 like)
- TMEM244 (transmembrane protein 244)
- TMEM61 (transmembrane protein 61)
- TPH2 (tryptophan hydroxylase 2)
- TRHR (thyrotropin releasing hormone receptor)
- TRPC3 (transient receptor potential cation channel subfamily C member 3)
- UBTFL1 (upstream binding transcription factor like 1)
- UGT2A1 (UDP glucuronosyltransferase family 2 member A1 complex locus)
- UGT2A2 (UDP glucuronosyltransferase family 2 member A2)
- VMO1 (vitelline membrane outer layer 1 homolog)
- VWA5B1 (von Willebrand factor A domain containing 5B1)
- VWA7 (von Willebrand factor A domain containing 7)
- VWDE (von Willebrand factor D and EGF domains)
- ZFR2 (zinc finger RNA binding protein 2)
- ZNF10 (zinc finger protein 10)
- ZNF667 (zinc finger protein 667)
- ZP1 (zona pellucida glycoprotein 1)
- ZSCAN1 (zinc finger and SCAN domain containing 1)
